Organism: Xenopus tropicalis
Source: Gene Ontology annotations
Aspect: biological process
Evidence codes: IBA biological aspect of ancestor

Genes annotated directly (3):
- iqsec1 (IQ motif and Sec7 domain 1): involved in, IBA
- iqsec2 (IQ motif and Sec7 domain 2): involved in, IBA
- iqsec3 (IQ motif and Sec7 domain 3): involved in, IBA

GO term: regulation of postsynaptic neurotransmitter receptor internalization
Any process that modulates the frequency, rate or extent of endocytosis of neurotransmitter receptor at the postsynapse.
Identifier: GO:0099149
Synonyms: regulation of postsynaptic neurotransmitter receptor endocytosis
Parent terms: is a regulation of receptor internalization; is a regulation of biological quality
Regulates: regulates postsynaptic neurotransmitter receptor internalization
